microRNA set: KLK2
Species: Homo sapiens
Database: miEAA, miRTarBase mature

microRNAs (45):
- hsa-miR-1178-3p
- hsa-miR-1245a
- hsa-miR-1248
- hsa-miR-1285-3p
- hsa-miR-143-5p
- hsa-miR-1976
- hsa-miR-21-5p
- hsa-miR-3127-3p
- hsa-miR-3187-5p
- hsa-miR-3194-3p
- hsa-miR-326
- hsa-miR-330-5p
- hsa-miR-3650
- hsa-miR-370-3p
- hsa-miR-378g
- hsa-miR-3944-5p
- hsa-miR-4266
- hsa-miR-4267
- hsa-miR-4276
- hsa-miR-4474-3p
- hsa-miR-4486
- hsa-miR-4661-3p
- hsa-miR-4779
- hsa-miR-5088-3p
- hsa-miR-5189-5p
- hsa-miR-5190
- hsa-miR-5193
- hsa-miR-544a
- hsa-miR-5691
- hsa-miR-590-5p
- hsa-miR-6071
- hsa-miR-612
- hsa-miR-660-3p
- hsa-miR-6738-3p
- hsa-miR-6749-3p
- hsa-miR-6756-3p
- hsa-miR-6805-3p
- hsa-miR-6828-3p
- hsa-miR-6860
- hsa-miR-6893-3p
- hsa-miR-6894-5p
- hsa-miR-7108-5p
- hsa-miR-766-3p
- hsa-miR-767-3p
- hsa-miR-8079
